Organism: Homo sapiens
Source: Probes & Drugs

Targets (5):
- GSR (glutathione-disulfide reductase): covalent
- LASR: biochemical pActivity 4.82
- PTGS2 (prostaglandin-endoperoxide synthase 2): biochemical pActivity 5.47
- RHLR: biochemical pActivity 4.3
- TPR (translocated promoter region, nuclear basket protein): covalent

Compound: AJOENE
